Organism: Caenorhabditis elegans
Source: Gene Ontology annotations
Aspect: cellular component
Evidence codes: IBA biological aspect of ancestor

Genes annotated directly: part of, IBA (29):
- acr-20 (AcetylCholine Receptor)
- acr-21 (AcetylCholine Receptor)
- acr-23 (Acetylcholine receptor monepantel-1;Betaine receptor acr-23)
- acr-24 (AcetylCholine Receptor)
- acr-5 (Acetylcholine receptor subunit alpha-type acr-5)
- cup-4 (Acetylcholine receptor-like protein cup-4)
- deg-3 (Acetylcholine receptor subunit alpha-type deg-3)
- des-2 (Acetylcholine receptor DES-2-like protein;Acetylcholine receptor subunit alpha-type des-2)
- lgc-1 (Neur_chan_LBD domain-containing protein)
- lgc-10 (Neur_chan_LBD domain-containing protein)
- lgc-11 (Neur_chan_LBD domain-containing protein)
- lgc-12 (Ligand-Gated ion Channel)
- lgc-13 (Neurotransmitter-gated ion-channel ligand-binding domain-containing protein)
- lgc-14 (Neurotransmitter-gated ion-channel ligand-binding domain-containing protein)
- lgc-15 (Neurotransmitter-gated ion-channel ligand-binding domain-containing protein)
- lgc-16 (Neurotransmitter-gated ion-channel ligand-binding domain-containing protein)
- lgc-17 (Neurotransmitter-gated ion-channel ligand-binding domain-containing protein)
- lgc-18 (Neurotransmitter-gated ion-channel ligand-binding domain-containing protein)
- lgc-19 (Neur_chan_memb domain-containing protein;Neurotransmitter-gated ion-channel ligand-binding domain-containing protein)
- lgc-29 (Neurotransmitter-gated ion-channel ligand-binding domain-containing protein)
- lgc-30 (Neurotransmitter-gated ion-channel ligand-binding domain-containing protein)
- lgc-31
- lgc-4 (Ligand-gated ion channel 4)
- lgc-5 (Neurotransmitter-gated ion-channel ligand-binding domain-containing protein)
- lgc-6 (Neurotransmitter-gated ion-channel ligand-binding domain-containing protein)
- lgc-7 (Ligand-Gated ion Channel)
- lgc-8 (Ligand-Gated ion Channel)
- lgc-9 (Neurotransmitter-gated ion-channel ligand binding domain protein)
- trpa-2 (Ion_trans domain-containing protein)

Further genes annotated to more specific terms (181):
abch-1, acr-10, acr-11, acr-14, acr-15, acr-16, acr-17, acr-18, acr-19, acr-2, acr-25, acr-3, acr-6, acr-7, acr-8, acr-9, asb-1, asb-2, asg-1, asg-2, atp-1, atp-2, atp-4, atp-5, atp-6,
C06A5.3, C09B8.3, C14B9.10, C16A3.5, C46G7.1, ccb-1, ccb-2, che-6, cng-1, cng-2, cng-3, cox-4, cox-5A, cox-5B, cox-6A, cox-6B, cox-7C, ctc-1, ctc-2, CYTB, eat-2, egl-19, egl-2, egl-36, emre-1,
exp-2, F01D5.6, F02E9.1, F15B9.10, F45H10.2, F49C12.12, F58F12.1, gas-1, glr-1, hpo-18, immt-1, immt-2, isp-1, kqt-1, kqt-2, kqt-3, kvs-1, kvs-2, kvs-3, kvs-4, kvs-5, lev-1, lev-8, lgc-20, lgc-21,
lgc-22, lgc-25, lgc-26, lgc-27, lpd-5, mcu-1, micu-1, micu-3, molo-1, mps-1, ND1, ND2, ND3, ND4, ND5, ndab-1, ndab-2, ndfl-4, ndua-1, ndua-12, ndua-13, ndua-2, ndua-5, ndua-7, ndua-8,
ndub-10, ndub-11, ndub-2, ndub-3, ndub-5, ndub-6, ndub-7, ndub-8, nduc-2, nduf-2.2, nduf-5, nduf-6, nduf-7, nduf-9, ndus-8, nduv-2, nduv-3, nkb-1, nkb-2, nkb-3, nuo-1, nuo-2, nuo-3, nuo-4, nuo-5,
nuo-6, orai-1, pbo-5, pbo-6, R02D5.3, R04F11.2, R05D3.6, R07E4.3, R53.4, shk-1, shl-1, shw-1, shw-3, sol-1, sol-2, spe-41, spe-5, stg-1, T02H6.11, T26E3.7, T27E9.2, tag-180, tax-2, tax-4, trp-1,
trp-2, ucr-2.1, unc-2, unc-29, unc-32, unc-36, unc-38, unc-63, unc-80, vha-1, vha-10, vha-11, vha-12, vha-13, vha-14, vha-15, vha-16, vha-17, vha-18, vha-19, vha-2, vha-5, vha-6, vha-7, vha-8,
vha-9, Y12A6A.1, Y54E2A.10, Y69A2AR.18, Y82E9BR.3, ZC262.5

GO term: transmembrane transporter complex
A transmembrane protein complex which enables the transfer of a substance from one side of a membrane to the other.
Identifier: GO:1902495
Parent terms: is a membrane protein complex; is a transporter complex
Child terms with annotated genes: monoatomic ion channel complex (97); respiratory chain complex I (42); respiratory chain complex III (8); respiratory chain complex IV (8); ATPase dependent transmembrane transport complex (26)
